Organism: Drosophila melanogaster
Source: Gene Ontology annotations
Aspect: molecular function
Evidence codes: IBA biological aspect of ancestor; IC inferred by curator; IEA electronic annotation; IMP mutant phenotype

Genes annotated directly (11):
- Afti (Aftiphilin): enables, IMP PMID:22389401
- AP-1mu: enables, IMP PMID:22389401; IBA
- stnB (stoned B): enables, IBA
- AP-2sigma: enables, IMP PMID:20226669; IEA
- cm (carmine): enables, IBA
- AP-1sigma: enables, IMP PMID:22389401; IEA
- Gga (Golgi-localized, gamma-adaptin ear containing, ARF binding protein): enables, IMP PMID:20067992
- AP-2alpha: enables, IMP PMID:20226669; IEA; IBA
- AP-2mu: enables, IMP PMID:20226669; IBA
- AP-1-2beta: enables, IC PMID:8006084
- AP-1gamma: enables, IC PMID:22389401; IBA

GO term: clathrin-cargo adaptor activity
Bringing together a cargo protein with clathrin, responsible for the formation of endocytic vesicles.
Identifier: GO:0035615
Synonyms: clathrin adaptor activity; clathrin-associated adaptor activity
Parent terms: is a cargo adaptor activity
